microRNA set: LA16c-321D4.2
Species: Homo sapiens
Database: miEAA, NPInter mature

microRNAs (24):
hsa-miR-125a-3p, hsa-miR-125b-5p, hsa-miR-28-3p, hsa-miR-302a-3p, hsa-miR-302b-3p, hsa-miR-302d-3p, hsa-miR-302e, hsa-miR-3139, hsa-miR-3184-3p, hsa-miR-335-3p, hsa-miR-346, hsa-miR-371a-3p, hsa-miR-372-3p, hsa-miR-373-3p, hsa-miR-379-3p, hsa-miR-423-5p, hsa-miR-4319, hsa-miR-520a-5p, hsa-miR-520b-3p, hsa-miR-520c-3p, hsa-miR-520d-5p, hsa-miR-520e-3p, hsa-miR-708-3p, hsa-miR-874-3p
